Organism: Homo sapiens
Source: miEAA, GO Annotations indirect mature

microRNAs (230):
hsa-miR-3190-5p, hsa-miR-548a-5p, hsa-miR-525-3p, hsa-miR-7844-5p, hsa-miR-1321, hsa-miR-106b-5p, hsa-miR-146a-5p, hsa-miR-4650-5p, hsa-miR-6747-3p, hsa-miR-365a-3p, hsa-miR-5699-5p, hsa-miR-545-3p, hsa-miR-30a-5p, hsa-miR-3136-3p, hsa-miR-365b-3p, hsa-miR-4476, hsa-miR-4728-5p, hsa-miR-4710, hsa-miR-1207-5p, hsa-miR-4489, hsa-miR-4516, hsa-miR-4441, hsa-miR-194-3p, hsa-miR-548i, hsa-miR-765,
hsa-miR-5703, hsa-miR-3189-5p, hsa-miR-6780a-5p, hsa-miR-186-3p, hsa-miR-149-5p, hsa-miR-6778-5p, hsa-miR-6808-5p, hsa-miR-4307, hsa-miR-1297, hsa-miR-4452, hsa-miR-16-5p, hsa-miR-544b, hsa-miR-4756-5p, hsa-miR-193a-3p, hsa-miR-3689a-3p, hsa-miR-548w, hsa-miR-26a-5p, hsa-miR-744-5p, hsa-miR-495-3p, hsa-miR-7515, hsa-miR-7155-3p, hsa-miR-4747-3p, hsa-miR-5693, hsa-miR-6893-5p, hsa-miR-527,
hsa-miR-6134, hsa-miR-3142, hsa-miR-559, hsa-miR-423-3p, hsa-miR-3689c, hsa-miR-197-3p, hsa-miR-629-3p, hsa-miR-4508, hsa-miR-1252-5p, hsa-miR-6885-3p, hsa-miR-1303, hsa-miR-6760-5p, hsa-miR-6770-5p, hsa-miR-4758-5p, hsa-miR-548bb-5p, hsa-miR-1200, hsa-miR-575, hsa-miR-6779-5p, hsa-miR-3074-3p, hsa-miR-4270, hsa-miR-4324, hsa-miR-548as-5p, hsa-miR-5094, hsa-miR-3942-5p, hsa-miR-6508-5p,
hsa-miR-193b-5p, hsa-miR-548ab, hsa-miR-548ad-5p, hsa-miR-1910-5p, hsa-miR-30e-5p, hsa-miR-125b-5p, hsa-miR-548ap-5p, hsa-miR-548o-5p, hsa-miR-7-2-3p, hsa-miR-3174, hsa-miR-1538, hsa-miR-548d-5p, hsa-miR-3614-3p, hsa-miR-4726-3p, hsa-miR-19a-5p, hsa-miR-4755-3p, hsa-miR-4435, hsa-miR-660-3p, hsa-miR-5571-5p, hsa-miR-6832-5p, hsa-miR-30b-3p, hsa-miR-6764-5p, hsa-miR-4722-3p, hsa-miR-4765, hsa-miR-149-3p,
hsa-miR-3116, hsa-miR-145-5p, hsa-miR-5581-5p, hsa-miR-548am-5p, hsa-miR-548n, hsa-miR-6840-3p, hsa-miR-4644, hsa-miR-4676-5p, hsa-miR-661, hsa-miR-19b-1-5p, hsa-miR-921, hsa-miR-4493, hsa-miR-3202, hsa-miR-30d-5p, hsa-miR-374c-5p, hsa-miR-493-5p, hsa-miR-511-3p, hsa-miR-193b-3p, hsa-miR-4745-3p, hsa-miR-3714, hsa-miR-4763-3p, hsa-miR-1915-5p, hsa-miR-6878-5p, hsa-let-7a-2-3p, hsa-miR-4739,
hsa-miR-6799-5p, hsa-miR-548ak, hsa-miR-4732-5p, hsa-miR-1915-3p, hsa-miR-1236-5p, hsa-miR-605-3p, hsa-miR-3667-3p, hsa-miR-578, hsa-miR-570-3p, hsa-miR-7854-3p, hsa-miR-1245b-5p, hsa-miR-92a-3p, hsa-miR-4257, hsa-miR-4703-5p, hsa-miR-4650-3p, hsa-miR-1273h-5p, hsa-miR-8062, hsa-miR-892b, hsa-miR-548ae-5p, hsa-miR-6880-5p, hsa-miR-548h-5p, hsa-miR-4279, hsa-miR-1976, hsa-miR-183-5p, hsa-miR-222-3p,
hsa-miR-4434, hsa-miR-1233-5p, hsa-miR-6882-3p, hsa-miR-4781-5p, hsa-miR-4465, hsa-miR-411-5p, hsa-miR-4758-3p, hsa-miR-146b-5p, hsa-miR-518a-5p, hsa-miR-296-3p, hsa-miR-3689d, hsa-miR-4533, hsa-miR-6851-5p, hsa-miR-6849-3p, hsa-miR-1245a, hsa-miR-324-5p, hsa-miR-30b-5p, hsa-miR-548au-5p, hsa-miR-548c-5p, hsa-miR-6785-5p, hsa-miR-4481, hsa-miR-3928-3p, hsa-miR-6829-3p, hsa-miR-4779, hsa-miR-580-3p,
hsa-miR-3915, hsa-miR-5688, hsa-miR-3529-5p, hsa-miR-6876-5p, hsa-miR-124-3p, hsa-miR-4745-5p, hsa-miR-26b-5p, hsa-miR-18a-3p, hsa-miR-589-5p, hsa-miR-6805-5p, hsa-miR-6883-5p, hsa-miR-379-5p, hsa-miR-8067, hsa-miR-6727-3p, hsa-miR-19b-2-5p, hsa-miR-6869-5p, hsa-miR-548l, hsa-miR-5697, hsa-miR-4297, hsa-miR-3934-3p, hsa-miR-1178-3p, hsa-miR-4451, hsa-miR-655-3p, hsa-miR-125a-5p, hsa-miR-2052,
hsa-miR-548y, hsa-miR-940, hsa-miR-548ay-5p, hsa-miR-1257, hsa-let-7g-3p, hsa-miR-19b-3p, hsa-miR-19a-3p, hsa-miR-30c-5p, hsa-miR-548aq-5p, hsa-miR-33a-3p, hsa-miR-548j-5p, hsa-miR-548ar-5p, hsa-miR-7153-5p, hsa-miR-3973, hsa-miR-3689b-3p, hsa-miR-1294, hsa-miR-548b-5p, hsa-miR-526b-5p, hsa-miR-7-5p, hsa-miR-7847-3p, hsa-miR-183-3p, hsa-let-7c-3p, hsa-miR-1238-5p, hsa-miR-8079, hsa-miR-7-1-3p,
hsa-miR-129-5p, hsa-miR-483-5p, hsa-miR-7106-5p, hsa-miR-6754-5p, hsa-miR-6791-3p

microRNA set: carboxylic ester hydrolase activity (GO:0052689)
